microRNA set: GO0015760 glucose 6 phosphate transport
Species: Homo sapiens
Database: miEAA, miRWalk GO mature

microRNAs (7):
hsa-miR-122-5p, hsa-miR-128-3p, hsa-miR-193b-3p, hsa-miR-222-3p, hsa-miR-23a-3p, hsa-miR-335-5p, hsa-miR-652-3p
